# Monocyte, Skin, Melanoma

Organism: Homo sapiens
Source: CellMarker 2.0
Tissue: Skin
Condition: Melanoma

Marker genes (6):
- CD14 (CD14 molecule): experiment (PMID 34001664, 34407944)
- CD38 (CD38 molecule): experiment (PMID 34407944)
- FCER1G (Fc epsilon receptor Ig): experiment (PMID 34001664)
- ITGAX (integrin subunit alpha X): reported as CD11C; experiment (PMID 34407944)
- LYZ (lysozyme): experiment (PMID 34001664)
- VCAN (versican): experiment (PMID 34001664)

Cell Ontology: CL:0000576
Papers: Detection of differentially abundant cell subpopulations in scRNA-seq data. Proceedings of the National Academy of Sciences of the United States of America 2021 (PMID 34001664) | Immune checkpoint inhibitors increase T cell immunity during SARS-CoV-2 infection. Science advances 2021 (PMID 34407944)
